fructose transmembrane transport
Pseudomonas aeruginosa PAO1, Gene Ontology annotations

The directed movement of fructose into, out of or within a cell, or between cells, by means of some agent such as a transporter or pore. Fructose exists in a open chain form or as a ring compound. D-fructose is the sweetest of the sugars and is found free in a large number of fruits and honey.

Identifier: GO:0015755
Parent terms: is a hexose transmembrane transport
Aspect: biological process
Evidence codes: IEA electronic annotation

Genes annotated directly (1):
- fruA (PTS system fructose-specific transporter subunit IIBC): involved in, IEA
